# regulation of viral genome replication (GO:0045069)

Organism: Mus musculus
Source: miEAA, GO Annotations indirect mature

microRNAs (29):
mmu-miR-1187, mmu-miR-124-5p, mmu-miR-136-5p, mmu-miR-15a-5p, mmu-miR-16-5p, mmu-miR-181a-5p, mmu-miR-1904, mmu-miR-195a-5p, mmu-miR-204-5p, mmu-miR-210-3p, mmu-miR-3098-3p, mmu-miR-3105-3p, mmu-miR-340-5p, mmu-miR-34a-5p, mmu-miR-429-3p, mmu-miR-449a-5p, mmu-miR-466a-5p, mmu-miR-466d-5p, mmu-miR-466e-5p, mmu-miR-466i-5p, mmu-miR-466k, mmu-miR-466l-5p, mmu-miR-466p-5p, mmu-miR-466q, mmu-miR-497a-5p,
mmu-miR-503-5p, mmu-miR-5126, mmu-miR-541-5p, mmu-miR-669d-5p
